Organism: Bos taurus
Source: Gene Ontology annotations
Aspect: biological process
Evidence codes: IEA electronic annotation

Genes annotated directly (1):
- BOLA-DRA (major histocompatibility complex, class II, DR alpha): involved in, IEA

Further genes annotated to more specific terms (10):
- NCKAP1L (NCK associated protein 1 like)
- BRD2 (bromodomain containing 2)
- SOCS1 (suppressor of cytokine signaling 1)
- NFKBIZ (NFKB inhibitor zeta)
- NLRP3 (NLR family pyrin domain containing 3)
- ANXA1 (annexin A1)
- SOCS5 (suppressor of cytokine signaling 5)
- CD81 (CD81 molecule)
- IL23A (interleukin 23 subunit alpha)
- EP300 (E1A binding protein p300)

GO term: positive regulation of CD4-positive, alpha-beta T cell activation
Any process that activates or increases the frequency, rate or extent of CD4-positive, alpha-beta T cell activation.
Identifier: GO:2000516
Parent terms: is a positive regulation of alpha-beta T cell activation; is a regulation of CD4-positive, alpha-beta T cell activation
Regulates: positively regulates CD4-positive, alpha-beta T cell activation
Child terms with annotated genes: CD4-positive, alpha-beta T cell costimulation (1); positive regulation of CD4-positive, alpha-beta T cell differentiation (10); positive regulation of CD4-positive, alpha-beta T cell proliferation (1)
